Organism: Gallus gallus
Source: Gene Ontology annotations
Aspect: cellular component
Further genes annotated only to more specific terms: 608
Evidence codes: IBA biological aspect of ancestor; IEA electronic annotation; NAS non-traceable author statement

Genes annotated directly (3):
- ASPSCR1 (ASPSCR1, UBX domain containing tether for SLC2A4): is active in, IBA | located in, IEA
- ATP13A2 (ATPase 13A2): located in, IEA | part of, IEA
- CALB1 (calbindin 1): located in, NAS PMID:1659521

Genes annotated directly: located in, IEA (11):
- ATP13A3 (ATPase 13A3)
- TRAF2 (TNF receptor associated factor 2)
- SLC30A4 (solute carrier family 30 member 4)
- NCK1 (NCK adaptor protein 1)
- GRB2 (growth factor receptor bound protein 2)
- MYO6 (myosin VI)
- BAIAP2L2 (BAI1 associated protein 2 like 2)
- FNDC3A (fibronectin type III domain containing 3A)
- DGKQ (diacylglycerol kinase theta)
- RAB21 (RAB21, member RAS oncogene family)
- GIPC1 (GIPC PDZ domain containing family member 1)

Genes annotated directly: is active in, IBA (7):
- ANXA1 (annexin A1)
- ANXA10 (annexin A10)
- ANXA11 (annexin A11)
- ANXA2 (annexin A2)
- ANXA5 (annexin A5)
- ANXA6 (annexin A6)
- ANXA7 (annexin A7)

GO term: vesicle membrane
The lipid bilayer surrounding any membrane-bounded vesicle in the cell.
Identifier: GO:0012506
Parent terms: is a organelle membrane; part of vesicle
Child terms with annotated genes: cytoplasmic vesicle membrane (616)
